Disease: hepatitis
Species: Danio rerio
Database: Alliance of Genome Resources disease annotations
Description: A liver disease that is characterized as an inflammation of the liver.
Identifier: DOID:2237
Parent terms: is a liver disease
Child terms with annotated genes: alcoholic hepatitis (85); viral hepatitis (236); Chronic Hepatitis (29)
Further genes annotated only to more specific terms: 304
Evidence codes: IEA electronic annotation

Associated genes (32):
- atp7b (ATPase copper transporting beta): implicated via orthology, IEA based on Atp7b (Rno)
- cp (ceruloplasmin): marker via orthology, IEA based on Cp (Rno)
- cps1 (carbamoyl-phosphate synthase 1, mitochondrial): marker via orthology, IEA based on Cps1 (Rno)
- dre-mir-21-1 (microRNA 21-1): marker via orthology, IEA based on MIR21 (Hsa)
- dre-mir-21-2 (microRNA 21-2): marker via orthology, IEA based on MIR21 (Hsa)
- f5 (coagulation factor V): marker via orthology, IEA based on F5 (Hsa); IEA based on F5 (Hsa), F5 (Rno)
- faslg (Fas ligand (TNF superfamily, member 6)): marker via orthology, IEA based on FASLG (Hsa), Faslg (Rno)
- gbgt1l1 (globoside alpha-1,3-N-acetylgalactosaminyltransferase 1, like 1): implicated via orthology, IEA based on ABO (Hsa)
- gbgt1l9 (globoside alpha-1,3-N-acetylgalactosaminyltransferase 1, like 9): implicated via orthology, IEA based on ABO (Hsa)
- golm1 (golgi membrane protein 1): marker via orthology, IEA based on GOLM1 (Hsa)
- ifng1 (interferon gamma 1): implicated via orthology, IEA based on Ifng (Mmu)
- ifng1r (interferon gamma related): implicated via orthology, IEA based on Ifng (Mmu)
- kita (KIT proto-oncogene, receptor tyrosine kinase a): marker via orthology, IEA based on Kit (Rno)
- krt18a.1 (keratin 18a, tandem duplicate 1): implicated via orthology, IEA based on KRT18 (Hsa)
- krt18a.2 (keratin 18a, tandem duplicate 2): implicated via orthology, IEA based on KRT18 (Hsa)
- krt18b (keratin 18b): implicated via orthology, IEA based on KRT18 (Hsa)
- lipca (lipase C, hepatic type a): implicated via orthology, IEA based on Lipc (Rno)
- met (MET proto-oncogene, receptor tyrosine kinase): marker via orthology, IEA based on Met (Rno); IEA based on MET (Hsa)
- nos2a (nitric oxide synthase 2a, inducible): marker via orthology, IEA based on Nos2 (Rno)
- nos2b (nitric oxide synthase 2b, inducible): marker via orthology, IEA based on Nos2 (Rno)
- ogg1 (8-oxoguanine DNA glycosylase): marker via orthology, IEA based on Ogg1 (Rno)
- pdcd10a (programmed cell death 10a): marker via orthology, IEA based on PDCD10 (Hsa)
- pdcd10b (programmed cell death 10b): marker via orthology, IEA based on PDCD10 (Hsa)
- plat (plasminogen activator, tissue): marker via orthology, IEA based on PLAT (Hsa)
- sele (selectin E): implicated via orthology, IEA based on Sell (Rno)
- shc1 (SHC (Src homology 2 domain containing) transforming protein 1): marker via orthology, IEA based on Shc1 (Rno)
- slco1d1 (solute carrier organic anion transporter family, member 1D1): marker via orthology, IEA based on Slco1b2 (Rno)
- slco1f2 (solute carrier organic anion transporter family, member 1F2): marker via orthology, IEA based on Slco1b2 (Rno)
- spp1 (secreted phosphoprotein 1): implicated via orthology, IEA based on SPP1 (Hsa)
- tnfa (tumor necrosis factor a (TNF superfamily, member 2)): implicated via orthology, IEA based on Tnf (Rno)
- tsc2 (TSC complex subunit 2): marker via orthology, IEA based on Tsc2 (Rno)
- vwf (von Willebrand factor): marker via orthology, IEA based on VWF (Hsa)
